Disease: Muir-Torre syndrome
Species: Xenopus laevis
Database: Alliance of Genome Resources disease annotations
Description: A Lynch syndrome that is characterized by a propensity to develop cancers of the gastrointestinal tract, genitourinary tract, and skin that has material basis in mutations in DNA mismatch repair genes.
Identifier: DOID:0050465
Synonyms: CUTANEOUS SEBACEOUS NEOPLASMS AND KERATOACANTHOMAS, MULTIPLE, WITH GASTROINTESTINAL AND OTHER CARCINOMAS; MRTES; Muir-Torré syndrome
Parent terms: is a hereditary nonpolyposis colorectal cancer type 2; is a sebaceous gland neoplasm; is a Genetic Skin Diseases
Evidence codes: IEA electronic annotation

Associated genes (2):
- mlh1.S (mutL homolog 1 S homeolog): implicated via orthology, IEA based on MLH1 (Hsa)
- msh2.L (mutS homolog 2 L homeolog): implicated via orthology, IEA based on MSH2 (Hsa)
